PHYKPL (Homo sapiens): relations recorded in curated interaction databases

PHYKPL interacts with BFAR (BioGRID) [PMID 33961781]; DGUOK (BioGRID) [PMID 35831314]; DUSP12 (BioGRID) [PMID 35831314]; GIT1 (BioGRID) [PMID 33961781]; HNRNPH1 (BioGRID) [PMID 26760575]; HNRNPL (BioGRID) [PMID 28611215]; LNX2 (IntAct/BioGRID) [PMID 21516116, 29892012, 31515488]; METTL17 (BioGRID) [PMID 33961781]; POT1 (IntAct/BioGRID) [PMID 21044950]; RIGI (BioGRID) [PMID 32513696]; USO1 (IntAct/BioGRID) [PMID 25416956]; VAC14 (IntAct/BioGRID) [PMID 25416956, 29892012]; YTHDC1 (BioGRID) [PMID 34048709]; ZNF684 (IntAct/BioGRID) [PMID 28514442, 33961781].